# MAPKBP1

Organism: Homo sapiens
Source: miEAA, miRTarBase mature

microRNAs (27):
- hsa-miR-4685-5p
- hsa-miR-342-3p
- hsa-miR-4451
- hsa-miR-3927-3p
- hsa-miR-4667-3p
- hsa-miR-6126
- hsa-miR-3665
- hsa-miR-519a-3p
- hsa-miR-6837-5p
- hsa-miR-4772-3p
- hsa-miR-29b-3p
- hsa-miR-1306-5p
- hsa-miR-519c-3p
- hsa-miR-6831-5p
- hsa-miR-7113-5p
- hsa-miR-3065-3p
- hsa-miR-29a-3p
- hsa-miR-29c-3p
- hsa-miR-4493
- hsa-miR-4290
- hsa-miR-18a-3p
- hsa-miR-6800-3p
- hsa-miR-519b-3p
- hsa-miR-605-3p
- hsa-miR-6823-5p
- hsa-miR-657
- hsa-miR-7854-3p
